chrysene
Homo sapiens, Harmonizome dataset CTD Gene-Chemical Interactions

An ortho-fused polycyclic arene found commonly in the coal tar. (Chemical Entities of Biological Interest Ontology, CHEBI_51687)

Link: http://ctdbase.org/detail.go?type=chem&acc=C031180
Set type: chemical
Association: gene-chemical associations by manual literature curation
Measurement: association by literature curation

Genes (11):
- AHR (aryl hydrocarbon receptor)
- AR (androgen receptor)
- CASP3 (caspase 3)
- CAT (catalase)
- CYP1A1 (cytochrome P450 family 1 subfamily A member 1)
- CYP1A2 (cytochrome P450 family 1 subfamily A member 2)
- EPHX1 (epoxide hydrolase 1)
- GSTM1 (glutathione S-transferase mu 1)
- ICAM1 (intercellular adhesion molecule 1)
- KLK3 (kallikrein related peptidase 3)
- NQO1 (NAD(P)H quinone dehydrogenase 1)
